G protein-coupled purinergic nucleotide receptor signaling pathway
Gallus gallus, Gene Ontology annotations

A G protein-coupled receptor signaling pathway initiated by an extracellular purine nucleotide binding to its receptor, and ending with the regulation of a downstream cellular process.

Identifier: GO:0035589
Synonyms: G-protein coupled purinergic nucleotide receptor signaling pathway; G-protein coupled purinergic nucleotide receptor signalling pathway; P2Y receptor signaling pathway
Parent terms: is a purinergic nucleotide receptor signaling pathway
Aspect: biological process
Evidence codes: IEA electronic annotation

Genes annotated directly: involved in, IEA (12):
P2RY2, P2RY1, P2RY14, GPR87, P2RY8, P2RY4, GPR171, P2RY6, PTAFR, GPR34, P2RY12, P2RY13
